E2F1 (E2F transcription factor 1) (part 2 of 8)
Homo sapiens, GTRD 20.06

Method: at least one ChIP-seq meta-cluster of the factor in the promoter, -1000 to +100 bp from the transcription start site

Bound genes, continued:
ASF1B ASGR1 ASH1L ASH1L-AS1 ASH2L ASIC1 ASIC2 ASIC3 ASIC5 ASL ASNS ASNSD1 ASPG ASPH ASPHD1 ASPHD2 ASPM ASPNAT ASPSCR1 ASRGL1 ASS1 ASS1P1 ASS1P11 ASS1P13 ASS1P14
ASS1P2 ASS1P9 ASTE1 ASTILCS ASTL ASTN1 ASTN2 ASXL1 ASXL2 ASXL3 ASZ1 ATAD1 ATAD2 ATAD2B ATAD3A ATAD3B ATAD5 ATAT1 ATE1 ATF1 ATF2 ATF3 ATF4 ATF5 ATF6
ATF6-DT ATF6B ATF7 ATF7-NPFF ATF7IP ATF7IP2 ATG10 ATG101 ATG12 ATG13 ATG14 ATG16L1 ATG16L2 ATG2A ATG2B ATG3 ATG4A ATG4B ATG4C ATG4D ATG5 ATG7 ATG9A ATG9B ATIC
ATL1 ATL2 ATL3 ATM ATMIN ATN1 ATOH1 ATOH8 ATOSA ATOSB ATOX1 ATP10A ATP10B ATP10D ATP11A ATP11B ATP11C ATP12A ATP13A1 ATP13A2 ATP13A3 ATP13A4 ATP13A5 ATP1A1 ATP1A1-AS1
ATP1A2 ATP1A3 ATP1B1 ATP1B2 ATP1B3 ATP23 ATP2A1 ATP2A1-AS1 ATP2A2 ATP2A3 ATP2B1 ATP2B1-AS1 ATP2B3 ATP2B4 ATP2C1 ATP2C2 ATP5F1A ATP5F1B ATP5F1BP1 ATP5F1C ATP5F1D ATP5F1E ATP5IF1 ATP5MC1 ATP5MC2
ATP5MC3 ATP5ME ATP5MF ATP5MF-PTCD1 ATP5MG ATP5MGP3 ATP5MJ ATP5MK ATP5PB ATP5PD ATP5PF ATP5PFP4 ATP5PO ATP6AP1 ATP6AP1-DT ATP6AP2 ATP6V0A1 ATP6V0A2 ATP6V0A4 ATP6V0B ATP6V0C ATP6V0CP3 ATP6V0D1 ATP6V0D1-DT ATP6V0D2
ATP6V0E1 ATP6V0E2 ATP6V0E2-AS1 ATP6V1A ATP6V1B1-AS1 ATP6V1B2 ATP6V1C1 ATP6V1C2 ATP6V1D ATP6V1E1 ATP6V1E2 ATP6V1F ATP6V1G1 ATP6V1G2 ATP6V1G2-DDX39B ATP6V1H ATP7A ATP7B ATP7BP1 ATP8A1 ATP8A2 ATP8B1 ATP8B1-AS1 ATP8B2 ATP8B3
ATP8B4 ATP8B4-AS1 ATP9A ATP9B ATPAF1 ATPAF2 ATPSCKMT ATR ATRAID ATRN ATRNL1 ATRX ATXN1 ATXN10 ATXN1L ATXN2 ATXN2-AS ATXN2L ATXN3 ATXN7 ATXN7L1 ATXN7L2 ATXN7L3 ATXN7L3-AS1 ATXN7L3B
AUH AUNIP AUP1 AURKA AURKAIP1 AURKB AURKC AUTS2 AVEN AVL9 AVPI1 AVPR1B AVPR1B-DT AWAT2 AXDND1 AXIN1 AXIN2 AXL AZGP1 AZGP1P1 AZGP1P2 AZI2 AZIN1 AZIN2 B2M
B3GALNT1 B3GALNT2 B3GALT1-AS1 B3GALT4 B3GALT5 B3GALT5-AS1 B3GALT6 B3GALT9 B3GAT1 B3GAT2 B3GAT3 B3GLCT B3GNT2 B3GNT3 B3GNT4 B3GNT5 B3GNT8 B3GNT9 B4GALNT1 B4GALNT2 B4GALNT3 B4GALNT4 B4GALT1 B4GALT1-AS1 B4GALT2
B4GALT3 B4GALT4 B4GALT5 B4GALT6 B4GALT7 B4GAT1 B4GAT1-DT B9D1 B9D2 BAALC BABAM1 BABAM2 BACC1 BACE1 BACE2 BACH2 BAD BAG1 BAG2 BAG3 BAG4 BAG5 BAG6 BAHCC1 BAHD1
BAIAP2 BAIAP2-DT BAIAP2L1 BAIAP2L2 BAIAP3 BAK1 BAMBI BANF1 BANK1 BANP BAP1 BARD1 BARHL1 BARHL2 BARX2 BASP1 BASP1-AS1 BATF BATF2 BATF3 BAX BAZ1A BAZ1A-AS1 BAZ1B BAZ2A
BAZ2B BAZ2B-AS1 BBC3 BBIP1 BBLN BBOF1 BBOX1 BBS1 BBS10 BBS12 BBS2 BBS4 BBS5 BBS7 BBS7-DT BBS9 BBX BCAM BCAN-AS2 BCAP29 BCAP31 BCAR1 BCAR3 BCAS1 BCAS2
BCAS3 BCAS4 BCAT1 BCAT2 BCCIP BCDIN3D BCDIN3D-AS1 BCHE BCKDHA BCKDHB BCKDK BCL10 BCL11A BCL11B BCL2 BCL2A1 BCL2L1 BCL2L11 BCL2L12 BCL2L13 BCL2L14 BCL2L2 BCL2L2-PABPN1 BCL3 BCL6
BCL6B BCL7A BCL7B BCL7C BCL9 BCL9L BCLAF1 BCO1 BCOR BCORL1 BCR BCRP2 BCRP8 BCS1L BCYRN1 BDH1 BDH2 BDKRB1 BDKRB2 BDNF BDNF-AS BDP1 BEAN1 BEAN1-AS1 BECN1
BECN2 BEGAIN BEND3 BEND4 BEND5 BEND6 BEND7 BEST1 BEST3 BET1 BET1L BEX1 BEX2 BEX3 BEX4 BEX5 BFAR BFSP1 BFSP2 BGLAP BHLHA15 BHLHE22-AS1 BHLHE23 BHLHE40 BHLHE40-AS1
BHLHE41 BHMT BHMT2 BICC1 BICD1 BICD1-AS1 BICD2 BICDL1 BICDL2 BICRA BICRA-AS2 BICRAL BID BIK BIN1 BIN2 BIN3 BIRC2 BIRC3 BIRC5 BIRC6 BISPR BIVM BIVM-ERCC5 BKGD
BLCAP BLID BLK BLM BLMH BLNK BLOC1S1 BLOC1S2 BLOC1S3 BLOC1S4 BLOC1S5 BLOC1S5-TXNDC5 BLOC1S6 BLTP1 BLTP2 BLTP3A BLTP3B BLTP3B-DT BLVRA BLVRB BLZF1 BMAL1 BMAL2 BMERB1 BMF
BMI1 BMP1 BMP2 BMP2K BMP2K-DT BMP3 BMP4 BMP6 BMP7 BMP8A BMP8B BMPER BMPR1A BMPR1AP1 BMPR1B BMPR2 BMS1 BMS1P17 BMS1P4 BMS1P4-AGAP5 BNC1 BNC2 BNC2-AS1 BNIP1 BNIP2
BNIP3 BNIP3L BNIP3P1 BNIP3P19 BNIP3P26 BNIPL BOC BOD1 BOD1L1 BOD1L2 BOK BOLA1 BOLA2P2 BOLA3 BOLA3-DT BOP1 BORA BORCS5 BORCS7 BORCS8 BPGM BPHL BPI BPIFA2 BPIFB4
BPNT1 BPNT2 BPTF BRAF BRAP BRAT1 BRCA1 BRCA2 BRCC3 BRD1 BRD10 BRD2 BRD3 BRD3OS BRD4 BRD7 BRD7P1 BRD7P5 BRD7P7 BRD8 BRD9 BRD9P1 BRF1 BRF2 BRI3
BRI3BP BRICD5 BRINP1 BRINP2 BRINP3 BRINP3-DT BRIP1 BRIX1 BRK1 BRME1 BRMS1 BRMS1L BROX BRPF1 BRPF3 BRSK1 BRSK2 BRWD1 BRWD1P3 BRWD3 BSCL2 BSDC1 BSG BSN BSN-DT
BSPRY BST1 BST2 BSX BTAF1 BTBD1 BTBD10 BTBD19 BTBD2 BTBD3 BTBD6 BTBD7 BTBD8 BTBD9 BTD BTF3 BTF3L4 BTF3P14 BTF3P6 BTG1 BTG2 BTG2-DT BTG3 BTG3-AS1 BTG4
BTK BTN2A1 BTN2A2 BTN2A3P BTN3A1 BTN3A2 BTN3A3 BTNL12P BTNL9 BTRC BUB1 BUB1B BUB3 BUD13 BUD13-DT BUD23 BUD31 BX005266.1 BX072579.2 BX119904.2 BX284668.6 BX323046.1 BX539320.1 BYSL BZW1
BZW1-AS1 BZW2 C10orf105 C10orf143 C10orf53 C10orf55 C10orf67 C10orf67-AS1 C10orf88 C10orf88B C10orf90 C10orf95 C10orf95-AS1 C11orf24 C11orf52 C11orf58 C11orf65 C11orf68 C11orf71 C11orf87 C11orf91 C11orf96 C11orf97 C11orf98 C12orf42
C12orf43 C12orf56 C12orf57 C12orf60 C12orf75 C12orf75-AS1 C12orf76 C13orf46 C14orf119 C14orf132 C14orf39 C14orf93 C15orf40 C15orf61 C15orf62 C16orf46 C16orf46-AS1 C16orf82 C16orf86 C16orf89 C16orf95 C16orf95-DT C17orf100 C17orf107 C17orf113
C17orf114 C17orf58 C17orf67 C17orf75 C18orf32 C18orf54 C19orf12 C19orf25 C19orf33 C19orf38 C19orf44 C19orf47 C19orf48P C19orf53 C19orf73 C19orf81 C1D C1GALT1 C1GALT1C1 C1GALT1C1L C1orf105 C1orf116 C1orf122 C1orf159 C1orf162
C1orf167 C1orf174 C1orf185 C1orf198 C1orf21 C1orf21-DT C1orf210 C1orf216 C1orf220 C1orf35 C1orf50 C1orf52 C1orf53 C1orf54 C1orf56 C1orf74 C1orf94 C1QA C1QBP C1QL1 C1QL3 C1QL4 C1QTNF1 C1QTNF1-AS1 C1QTNF12
C1QTNF2 C1QTNF3 C1QTNF4 C1QTNF6 C1R C1RL C1RL-AS1 C1S C2 C20orf144 C20orf204 C20orf96 C21orf58 C21orf91 C22orf23 C22orf31 C22orf39 C22orf46P C2CD2 C2CD2L C2CD3 C2CD4A C2CD4B C2CD4C C2CD5
C2orf15 C2orf42 C2orf68 C2orf69 C2orf69P1 C2orf72 C2orf76 C2orf92 C3 C3orf18 C3orf38 C3orf49 C3orf52 C3orf62 C3orf70 C3orf80 C3orf85 C3orf86P C4BPA C4orf33 C4orf36 C4orf46 C5 C5AR1 C5orf15
C5orf22 C5orf24 C5orf34 C5orf46 C5orf47 C5orf58 C5orf63 C6orf118 C6orf120 C6orf132 C6orf136 C6orf141 C6orf47 C6orf52 C6orf58 C6orf62 C6orf89 C7orf25 C7orf33 C7orf57 C7orf78 C8G C8orf33 C8orf34 C8orf34-AS1
C8orf44 C8orf48 C8orf58 C8orf74 C8orf76 C8orf82 C8orf88 C9 C9orf152 C9orf163 C9orf40 C9orf43 C9orf47 C9orf50 C9orf72 C9orf78 C9orf85 CA1 CA11 CA12 CA13 CA14 CA2 CA3 CA4
CA5B CA5BP1 CA8 CA9 CAAP1 CAB39 CAB39L CABCOCO1 CABIN1 CABLES1 CABLES2 CABP1 CABP1-DT CABP7 CABP7-DT CABYR CACFD1 CACHD1 CACNA1A CACNA1D CACNA1E CACNA1G CACNA1H CACNA2D1 CACNA2D2
CACNA2D3 CACNA2D4 CACNB1 CACNB2 CACNB3 CACNB4 CACNG2 CACNG4 CACNG5 CACNG6 CACNG7 CACNG8 CACTIN CACTIN-AS1 CACUL1 CACYBP CAD CADM1 CADM2 CADM4 CADPS CADPS2 CAGE1 CALB1 CALB2
CALCA CALCB CALCOCO1 CALCOCO2 CALCP CALCR CALCRL CALD1 CALHM2 CALHM3 CALHM6 CALM1 CALM1P1 CALM2 CALM2P4 CALM3 CALML4 CALN1 CALR CALR3 CALU CALY CAMK1 CAMK1D CAMK2A
CAMK2B CAMK2D CAMK2G CAMK2N1 CAMK2N2 CAMK4 CAMKK1 CAMKK2 CAMKMT CAMKV CAMLG CAMP CAMSAP1 CAMSAP2 CAMSAP3 CAMTA1 CAMTA2 CAND1 CAND2 CANT1 CANX CAP1 CAP1P2 CAP2 CAPG
CAPN1 CAPN1-AS1 CAPN10 CAPN10-DT CAPN12 CAPN13 CAPN14 CAPN15 CAPN2 CAPN3 CAPN5 CAPN6 CAPN7 CAPN8 CAPN9 CAPN9-AS1 CAPNS1 CAPRIN1 CAPRIN2 CAPS CAPS2 CAPZA1 CAPZA2 CAPZB CARD10
CARD14 CARD16 CARD19 CARD8 CARD8-AS1 CARD9 CARF CARHSP1 CARHSP1-DT CARM1 CARMIL1 CARMIL2 CARMIL3 CARNMT1 CARNS1 CARS1 CARS1-AS1 CARS2 CASC11 CASC2 CASC3 CASC9 CASD1 CASK CASKIN1
CASKIN2 CASP10 CASP2 CASP3 CASP4 CASP4LP CASP6 CASP7 CASP8 CASP8AP2 CASP9 CASS4 CAST CASTOR1 CASTOR2 CASTOR3P CASZ1 CAT CATIP CATIP-AS1 CATIP-AS2 CATSPER1 CATSPER2 CATSPER2P1 CATSPERD
CATSPERE CATSPERG CATSPERQ CATSPERT CATSPERZ CAV1 CAV2 CAV2-DT CAVIN1 CAVIN2 CAVIN3 CAVIN4 CBARP CBFA2T2 CBFA2T3 CBFB CBL CBLB CBLC CBLL1 CBLL1-AS1 CBLN1 CBLN2 CBLN3 CBR1
CBR3 CBR3-AS1 CBR4 CBX1 CBX2 CBX3 CBX3P10 CBX3P2 CBX4 CBX5 CBX6 CBX7 CBX8 CBY1 CC2D1A CC2D1B CC2D2A CC2D2B CCAR1 CCAR2 CCBE1 CCDC102A CCDC102B CCDC106 CCDC107
CCDC110 CCDC112 CCDC117 CCDC12 CCDC120 CCDC121 CCDC122 CCDC124 CCDC125 CCDC126 CCDC127 CCDC13 CCDC13-AS1 CCDC13-AS2 CCDC134 CCDC136 CCDC137 CCDC138 CCDC14 CCDC140 CCDC142 CCDC144A CCDC144CP CCDC146 CCDC148
CCDC149 CCDC15 CCDC150 CCDC152 CCDC157 CCDC159 CCDC160 CCDC162P CCDC163 CCDC166 CCDC167 CCDC169 CCDC169-SOHLH2 CCDC170 CCDC171 CCDC172 CCDC174 CCDC175 CCDC177 CCDC178 CCDC18 CCDC180 CCDC181 CCDC183 CCDC183-AS1
CCDC184 CCDC185 CCDC186 CCDC188 CCDC191 CCDC192 CCDC194 CCDC197 CCDC198 CCDC200 CCDC22 CCDC24 CCDC25 CCDC28A CCDC28A-AS1 CCDC28B CCDC3 CCDC30 CCDC32 CCDC33 CCDC34 CCDC38 CCDC39-AS1 CCDC40 CCDC42
CCDC43 CCDC47 CCDC51 CCDC57 CCDC59 CCDC6 CCDC60 CCDC61 CCDC62 CCDC63 CCDC66 CCDC68 CCDC69 CCDC7 CCDC70 CCDC71 CCDC71L CCDC74A CCDC74B CCDC77 CCDC78 CCDC8 CCDC80 CCDC82 CCDC83
CCDC85A CCDC85B CCDC85C CCDC86 CCDC86P2 CCDC87 CCDC88A CCDC88B CCDC88C CCDC88C-DT CCDC89 CCDC9 CCDC90B CCDC91 CCDC92 CCDC92B CCDC93 CCDC97 CCDC9B CCER2 CCHCR1 CCK CCKBR CCL2 CCL24
CCL27 CCL3 CCL3-AS1 CCL4 CCL4L2 CCM2 CCM2L CCN1 CCN2 CCN3 CCN5 CCNA1 CCNA2 CCNB1 CCNB1IP1 CCNB2 CCNB3 CCNC CCND1 CCND2 CCND3 CCND3P1 CCNDBP1 CCNE1 CCNE2
CCNF CCNG1 CCNG2 CCNH CCNI CCNI2 CCNJ CCNJL CCNK CCNL1 CCNL2 CCNO CCNO-DT CCNP CCNQ CCNT1 CCNT2 CCNY CCNYL1 CCNYL2 CCNYL7 CCP110 CCPG1 CCR10 CCR5AS
CCR7 CCRL2 CCS CCSAP CCSER1 CCSER2 CCT2 CCT3 CCT4 CCT5 CCT6A CCT6B CCT6P1 CCT6P3 CCT7 CCT8 CCZ1 CCZ1B CCZ1P1 CD101-AS1 CD109 CD109-AS1 CD151 CD163 CD163L1
CD164 CD164L2 CD177 CD180 CD19 CD200 CD22 CD24 CD247 CD248 CD27-AS1 CD274 CD276 CD2AP CD2BP2 CD300LB CD300LD CD300LG CD302 CD320 CD33 CD34 CD37 CD3G CD40
CD44 CD44-DT CD46 CD46P1 CD47 CD53 CD55 CD58 CD59 CD6 CD63 CD63-AS1 CD68 CD69 CD70 CD72 CD74 CD79B CD80 CD81 CD81-AS1 CD82 CD83 CD83P1 CD8A
CD9 CD96 CD99 CD99L2 CD99P1 CDA CDADC1 CDAN1 CDC123 CDC14A CDC14B CDC16 CDC20 CDC20-DT CDC20B CDC23 CDC25A CDC25B CDC25C CDC26 CDC27 CDC34 CDC37 CDC37L1 CDC37L1-DT
CDC40 CDC42 CDC42BPA CDC42BPB CDC42BPG CDC42EP1 CDC42EP2 CDC42EP3 CDC42EP4 CDC42SE1 CDC42SE2 CDC45 CDC50A CDC5L CDC6 CDC7 CDC73 CDCA2 CDCA3 CDCA4 CDCA5 CDCA7 CDCA7L CDCA7P1 CDCA8
CDCP1 CDCP2 CDH1 CDH11 CDH12 CDH13 CDH13-AS2 CDH15 CDH16 CDH18 CDH18-AS1 CDH2 CDH20 CDH22 CDH23 CDH24 CDH26 CDH3 CDH3-AS1 CDH4 CDH4-AS1 CDH5 CDH7 CDH8 CDHR1
CDHR2 CDHR3 CDHR4 CDIN1 CDIP1 CDIPT CDIPTOSP CDK1 CDK10 CDK11A CDK11B CDK12 CDK13 CDK14 CDK16 CDK17 CDK18 CDK19 CDK2 CDK20 CDK2AP1 CDK2AP2 CDK3 CDK4 CDK5
CDK5R1 CDK5R2 CDK5RAP1 CDK5RAP2 CDK5RAP3 CDK6 CDK6-AS1 CDK7 CDK8 CDK9 CDKAL1 CDKL1 CDKL2 CDKL3 CDKL4 CDKL5 CDKN1A CDKN1B CDKN1C CDKN2A CDKN2AIP CDKN2B CDKN2B-AS1 CDKN2C CDKN2D
CDKN3 CDNF CDO1 CDON CDPF1 CDR2 CDR2-DT CDR2L CDRT15P3 CDS1 CDS2 CDT1 CDV3 CDYL CDYL-AS1 CDYL2 CEACAM1 CEACAM16 CEACAM16-AS1 CEACAM19 CEACAM21 CEACAM6 CEACAM7 CEBPA CEBPA-DT
CEBPB CEBPB-AS1 CEBPD CEBPG CEBPZ CEBPZOS CECR2 CELF1 CELF2 CELF3 CELF4 CELF5 CELF6 CELSR1 CELSR2 CELSR3 CEMIP CEMIP2 CEMP1 CENATAC CEND1 CENPA CENPB CENPBD1P CENPC
CENPE CENPF CENPH CENPI CENPK CENPL CENPM CENPN CENPO CENPP CENPQ CENPS CENPS-CORT CENPT CENPU CENPV CENPW CENPX CEP104 CEP112 CEP120 CEP126 CEP128 CEP131 CEP135
CEP15 CEP152 CEP162 CEP164 CEP164P1 CEP170 CEP170B CEP19 CEP192 CEP192P1 CEP20 CEP250 CEP290 CEP295 CEP295NL CEP350 CEP41 CEP43 CEP44 CEP55 CEP57 CEP57L1 CEP63 CEP68 CEP70
CEP72 CEP76 CEP78 CEP83 CEP83-DT CEP85 CEP85L CEP89 CEP95 CEP97 CEPT1 CERCAM CERK CERKL CEROX1 CERS1 CERS2 CERS4 CERS5 CERS6 CERT1 CES1 CES2 CES3 CES4A
CES5A CETN2 CETN3 CETN3-AS1 CFAP100 CFAP100-DT CFAP107 CFAP119 CFAP141 CFAP144 CFAP157 CFAP161 CFAP184 CFAP20 CFAP206 CFAP20DC CFAP210 CFAP221 CFAP251 CFAP263 CFAP276 CFAP298 CFAP298-TCP10L CFAP299 CFAP300
CFAP36 CFAP410 CFAP418 CFAP418-AS1 CFAP43 CFAP44 CFAP44-AS1 CFAP45 CFAP46 CFAP47 CFAP52 CFAP53 CFAP54 CFAP57 CFAP58 CFAP58-DT CFAP61 CFAP65 CFAP65-AS1 CFAP68 CFAP69 CFAP70 CFAP73 CFAP74 CFAP77
CFAP90 CFAP91 CFAP92 CFAP95 CFAP95-DT CFAP96 CFAP97 CFAP99 CFB CFDP1 CFH CFHR5 CFL1 CFL1P1 CFL1P8 CFL2 CFLAR CFLAR-AS1 CFTR CFTR-AS2 CGA CGAS CGB1 CGB2 CGB7
CGGBP1 CGN CGNL1 CGREF1 CGRRF1 CH25H CHAC1 CHAC2 CHAF1A CHAF1B CHAMP1 CHAT CHCHD1 CHCHD10 CHCHD2 CHCHD3 CHCHD4 CHCHD4P5 CHCHD5 CHCHD6 CHCHD7 CHCT1 CHD1 CHD1L CHD2
CHD3 CHD4 CHD5 CHD6 CHD7 CHD8 CHD9 CHDH CHEK1 CHEK2 CHEK2P2 CHERP CHFR CHGA CHGB CHI3L1 CHI3L2 CHIC1 CHIC2 CHID1 CHILL1 CHIT1 CHKA CHKB CHKB-CPT1B
CHKB-DT CHL1 CHLSN CHM CHML CHMP1A CHMP1B CHMP2A CHMP2B CHMP3 CHMP4A CHMP4B CHMP4C CHMP5 CHMP6 CHMP7 CHN1 CHN2 CHORDC1 CHP1 CHPF CHPF2 CHPT1 CHRAC1 CHRD
CHRDL1 CHRDL2 CHRM1 CHRM1-AS1 CHRM2 CHRM3 CHRNA1 CHRNA4 CHRNA5 CHRNA7 CHRNA9 CHRNB1 CHRNB4 CHRNE CHROMR CHST1 CHST10 CHST11 CHST12 CHST13 CHST14 CHST15 CHST2 CHST3 CHST4
CHST7 CHST8 CHST9 CHSY1 CHSY3 CHTF18 CHTF8 CHTOP CHUK CHURC1 CHURC1-FNTB CIAO1 CIAO2A CIAO2B CIAO3 CIAPIN1 CIART CIB1 CIB2 CIB4 CIBAR1 CIBAR1-DT CIBAR2 CIC CIDEB
CIDECP1 CIITA CILK1 CILP2 CIMAP1B CIMAP1C CIMAP1D CIMAP3 CIMIP2C CIMIP5 CIMIP6 CINP CIP2A CIPC CIRBP CIRBP-AS1 CIROP CIRSR CISD1 CISD2 CISD3 CISH CISTR CIT CITED1
CITED2 CITED4 CIZ1 CKAP2 CKAP2-DT CKAP2L CKAP4 CKAP5 CKB CKLF CKLF-CMTM1 CKMT2 CKMT2-AS1 CKS1B CKS2 CLASP1 CLASP2 CLASRP CLBA1 CLCC1 CLCF1 CLCN1 CLCN2 CLCN3 CLCN4
CLCN5 CLCN6 CLCN7 CLDN1 CLDN10-AS1 CLDN11 CLDN12 CLDN14-AS1 CLDN16 CLDN2 CLDN23 CLDN3 CLDN4 CLDN5 CLDN6 CLDN7 CLDN8 CLDN9 CLDND1 CLDND1-AS1 CLDND2 CLEC11A CLEC12A CLEC16A CLEC19A
CLEC2A CLEC2D CLEC2L CLEC3B CLEC4M CLEC4OP CLEC9A CLGN CLHC1 CLIC1 CLIC2 CLIC3 CLIC4 CLIC5 CLIC6 CLINT1 CLIP1 CLIP2 CLIP3 CLIP4 CLK1 CLK2 CLK3 CLK4 CLMAT3
CLMB CLMN CLMP CLN3 CLN5 CLN6 CLN8 CLN8-AS1 CLNK CLNS1A CLOCK CLP1 CLPB CLPP CLPS CLPSL1 CLPSL2 CLPTM1 CLPTM1L CLPX CLSPN CLSTN1 CLSTN2 CLSTN3 CLTA
CLTB CLTC CLTCL1 CLTRN CLU CLUH CLUHP3 CLUL1 CLVS1 CLVS2 CLXN CLYBL CMAHP CMARR CMAS CMBL CMC1 CMC2 CMC4 CMIP CMKLR1 CMPK1 CMPK1P2 CMPK2 CMTM1
CMTM2 CMTM3 CMTM4 CMTM6 CMTM7 CMTM8 CMTR1 CMTR2 CMYA5 CNBD2 CNBP CNDP1 CNDP2 CNEP1R1 CNFN CNGA1 CNGA3 CNGA4 CNGB1 CNIH1 CNIH2 CNIH3 CNIH3-AS2 CNIH4 CNKSR1
CNKSR2 CNKSR3 CNN2 CNN3 CNNM2 CNNM3 CNNM4 CNOT1 CNOT10 CNOT11 CNOT12 CNOT2 CNOT3 CNOT4 CNOT6 CNOT6L CNOT7 CNOT8 CNOT9 CNP CNPPD1 CNPY2 CNPY3 CNPY4 CNR1
CNRIP1 CNST CNTD1 CNTFR CNTLN CNTN1 CNTN2 CNTN3 CNTN4 CNTN5 CNTNAP1 CNTNAP2 CNTNAP3B CNTNAP3C CNTNAP4 CNTNAP5 CNTNAP5-DT CNTRL CNTROB COA1 COA3 COA4 COA5 COA6 COA6-AS1
COA7 COA8 COASY COBL COBLL1 COCH COCH-AS1 COG1 COG2 COG3 COG4 COG5 COG6 COG7 COG8 COIL COL11A1 COL11A2 COL12A1 COL13A1 COL14A1 COL15A1 COL16A1 COL17A1 COL18A1
COL18A1-AS2 COL19A1 COL1A1 COL1A2 COL20A1 COL21A1 COL22A1 COL23A1 COL25A1 COL25A1-DT COL27A1 COL28A1 COL3A1 COL4A1 COL4A2 COL4A3 COL4A4 COL4A5 COL4A6 COL5A1 COL5A3 COL6A1 COL6A2 COL6A4P1 COL7A1
COL8A1 COL8A2 COL9A1 COL9A2 COL9A3 COLCA1 COLEC11 COLEC12 COLGALT1 COLGALT2 COLQ COMMD1 COMMD10 COMMD2 COMMD3 COMMD3-BMI1 COMMD4 COMMD5 COMMD5P1 COMMD6 COMMD7 COMMD8 COMMD9 COMT COMTD1
COP1 COPA COPB1 COPB2 COPB2-DT COPE COPG1 COPG2 COPRS COPS2 COPS3 COPS4 COPS5 COPS6 COPS7A COPS7B COPS8 COPS8-DT COPS9 COPZ1 COPZ2 COQ10A COQ10B COQ2 COQ3
COQ4 COQ5 COQ6 COQ7 COQ7-DT COQ8A COQ8B COQ9 CORIN CORIN-AS1 CORO1A CORO1B CORO1C CORO2A CORO2B CORO6 CORO7 CORO7-PAM16 COSMOC COTL1 COX10 COX10-DT COX11 COX14 COX15
COX16 COX17 COX18 COX19 COX20 COX4I1 COX4I2 COX5A COX5B COX6A1 COX6A1P6 COX6B1 COX6B2 COX6C COX6CP5 COX6CP7 COX7A2 COX7A2L COX7B COX7B2 COX7C COX8A COX8CP1 COXFA4 COXFA4L2
COXFA4L3 CP CPA1 CPA4 CPA5 CPA6 CPAMD8 CPAP CPB1 CPB2-AS1 CPD CPE CPEB1 CPEB1-AS1 CPEB2 CPEB2-DT CPEB3 CPEB4 CPED1 CPLANE1 CPLANE2 CPLX1 CPLX2 CPLX3 CPM
CPN2 CPNE1 CPNE2 CPNE3 CPNE5 CPNE6 CPNE7 CPNE8 CPOX CPPED1 CPQ CPS1 CPSF1 CPSF2 CPSF3 CPSF4 CPSF4L CPSF6 CPSF7 CPT1A CPT1B CPT1C CPT2 CPTP CPVL
CPZ CR1L CR2 CRABP1 CRABP2 CRACD CRACDL CRACR2A CRACR2B CRADD CRADD-AS1 CRAMP1 CRAT CRB1 CRB3 CRB3P1 CRBN CRCP CREB1 CREB3 CREB3L1 CREB3L2 CREB3L2-AS1 CREB3L3 CREB3L4
CREB5 CREBBP CREBL2 CREBRF CREBZF CREG1 CREG2 CRELD1 CRELD2 CREM CRHR1 CRHR2 CRIM1 CRIM1-DT CRIP1 CRIP1P1 CRIP2 CRIPT CRISPLD1 CRISPLD2 CRK CRKL CRLF1 CRLF3 CRLS1
CRMP1 CRNKL1 CROCC CROCC2 CROCCP2 CROCCP3 CROT CRPPA CRTAM CRTAP CRTC1 CRTC2 CRTC3 CRTC3-AS1 CRY1 CRY2 CRYAB CRYBB2P1 CRYBG1 CRYBG2 CRYBG3 CRYGEP CRYGN CRYGS CRYL1
CRYM CRYZ CRYZL1 CRYZL2P CRYZL2P-SEC16B CS CSAD CSAG1 CSAG4 CSDE1 CSE1L CSE1L-DT CSF1 CSF1R CSF2 CSF2RA CSGALNACT1 CSGALNACT1-AS1 CSGALNACT2 CSGALNACT2-DT CSH2 CSHL1 CSK CSKMT CSMD1
CSMD2 CSMD3 CSN1S2AP CSNK1A1 CSNK1D CSNK1E CSNK1G1 CSNK1G2 CSNK1G3 CSNK2A1 CSNK2A2 CSNK2B CSPG4 CSPG5 CSPP1 CSRNP1 CSRNP2 CSRNP3 CSRP1 CSRP1-AS1 CSRP2 CST3 CST6 CST9 CSTA
CSTB CSTF1 CSTF2 CSTF2T CSTF3 CSTF3-DT CSTP1 CSTPP1 CT62 CT66 CT70 CT75 CT83 CTAGE10P CTAGE14P CTAGE3P CTB-1I21.1 CTB-30L5.1 CTBP1 CTBP1-AS CTBP1-DT CTBP2 CTBP2P4 CTBS CTC1
CTCF CTDNEP1 CTDP1 CTDP1-DT CTDSP1 CTDSP2 CTDSPL CTDSPL2 CTF1 CTF2P CTH CTHRC1 CTIF CTNNA1 CTNNA1-AS1 CTNNA2 CTNNAL1 CTNNB1 CTNNBIP1 CTNNBIP1-AS1 CTNNBL1 CTNND1 CTNND2 CTNS CTPS1
CTPS2 CTR9 CTRB1 CTRL CTSA CTSB CTSC CTSD CTSF CTSG CTSH CTSK CTSL CTSL3P CTSO CTSV CTSZ CTTN CTTNBP2 CTTNBP2NL CTU1 CTU2 CTXN1 CTXN2 CTXN3
CU104787.1 CUBN CUEDC1 CUEDC2 CUL1 CUL2 CUL3 CUL4A CUL4B CUL5 CUL7 CUL9 CUTA CUTALP CUTC CUX1 CWC15 CWC22 CWC25 CWC27 CWF19L1 CWF19L2 CWH43 CX3CR1 CXADR
CXCL1 CXCL12 CXCL14 CXCL16 CXCL2 CXCL3 CXCL6 CXCL8 CXCL9 CXCR4 CXorf38 CXorf49C CXorf58 CXXC1 CXXC4 CXXC4-AS1 CXXC5 CXXC5-AS1 CYB561 CYB561A3 CYB561D1 CYB561D2 CYB5A CYB5B CYB5D1
CYB5D2 CYB5R1 CYB5R2 CYB5R3 CYB5R4 CYB5R5 CYBA CYBC1 CYBRD1 CYC1 CYCS CYFIP1 CYFIP2 CYGB CYLD CYLD-AS1 CYLD-AS2 CYMP-AS1 CYP11A1 CYP19A1 CYP1A1 CYP1B1 CYP1B1-AS1 CYP20A1 CYP24A1
CYP26A1 CYP26B1 CYP27B1 CYP2C8 CYP2D6 CYP2E1 CYP2J2 CYP2R1 CYP2S1 CYP2U1 CYP2U1-AS1 CYP2W1 CYP39A1 CYP3A43 CYP3A5 CYP46A1 CYP4A11 CYP4A27P CYP4F11 CYP4F12 CYP4F2 CYP4F22 CYP4F3 CYP4F8 CYP4V2
CYP51A1 CYP51A1-AS1 CYREN CYRIA CYRIB CYSRT1 CYSTM1 CYTH1 CYTH2 CYTH3 CYTH4 CYTIP CYYR1-AS1 CZIB CZIB-DT D2HGDH DAAM1 DAAM2 DAB1 DAB2 DAB2IP DACH1 DACH2 DACT1 DACT3
DACT3-AS1 DAD1 DAG1 DAGLA DAGLB DALRD3 DANCR DAND5 DANT2 DAO DAP DAP-DT DAP3 DAPK1 DAPK2 DAPK3 DAPP1 DARS1 DARS1-AS1 DARS2 DAW1 DAXX DAZAP1 DAZAP2 DAZL
DBF4 DBF4B DBI DBIL5P DBN1 DBNDD1 DBNDD2 DBNL DBP DBR1 DBT DBX2 DCAF1 DCAF10 DCAF11 DCAF12 DCAF13 DCAF15 DCAF16 DCAF17 DCAF4 DCAF5 DCAF6 DCAF7 DCAF8
DCAF8-DT DCAKD DCBLD1 DCBLD2 DCC DCD DCDC1 DCDC2 DCDC2B DCK DCLK1 DCLK2 DCLK3 DCLRE1A DCLRE1B DCLRE1C DCP1A DCP1B DCP2 DCPH1 DCSTAMP DCTD DCTN1 DCTN2 DCTN3
DCTN4 DCTN5 DCTN6 DCTN6-DT DCTPP1 DCUN1D1 DCUN1D2 DCUN1D3 DCUN1D4 DCUN1D5 DCXR DCXR-DT DDA1 DDAH1 DDAH2 DDB1 DDB2 DDC DDHD1 DDHD1-DT DDHD2 DDI2 DDIAS DDIT3 DDIT4
DDIT4-AS1 DDIT4L DDIT4L-AS1 DDN DDO DDOST DDR1 DDR2 DDRGK1 DDX1 DDX10 DDX11 DDX11-AS1 DDX11L10 DDX11L2 DDX11L5 DDX17 DDX18 DDX19A DDX19A-DT DDX19B DDX21 DDX23 DDX24 DDX25
DDX27 DDX31 DDX39A DDX39B DDX39B-AS1 DDX3X DDX3Y DDX41 DDX42 DDX43 DDX46 DDX47 DDX49 DDX5 DDX50 DDX51 DDX52 DDX53 DDX54 DDX55 DDX56 DDX59 DDX59-AS1 DDX6 DDX60
DDX60L DEAF1 DECR1 DECR2 DEDD DEDD2 DEF6 DEF8 DEFA8P DEFB115 DEFB132 DEGS1 DEGS2 DEK DELE1 DEMA1 DENND10 DENND11 DENND1A DENND1B DENND1C DENND2A DENND2B DENND2C DENND2D
DENND3 DENND3-AS1 DENND4A DENND4B DENND4C DENND5A DENND5B DENND5B-AS1 DENND6A DENND6A-DT DENND6B DENR DEPDC1 DEPDC1-AS1 DEPDC1B DEPDC4 DEPDC5 DEPDC7 DEPP1 DEPTOR DERA DERL1 DERL2 DERL3 DESI1
DESI2 DET1 DEXI DFFA DFFB DGAT1 DGAT2 DGAT2-DT DGCR10 DGCR11 DGCR2 DGCR5-1 DGCR6L DGCR8 DGKA DGKB DGKD DGKE DGKG DGKH DGKI DGKQ DGKZ DGLUCY DGUOK
DGUOK-AS1 DHCR24 DHCR7 DHCR7-DT DHDDS DHDH DHFR DHFR2 DHH DHH-AS1 DHODH DHPS DHRS1 DHRS11 DHRS12 DHRS13 DHRS3 DHRS4 DHRS4-AS1 DHRS4L1 DHRS4L2 DHRS7 DHRS7B DHRS9 DHTKD1
DHX15 DHX16 DHX29 DHX30 DHX32 DHX33 DHX34 DHX35 DHX36 DHX37 DHX38 DHX40 DHX57 DHX8 DHX9 DIABLO DIAPH1 DIAPH1-AS1 DIAPH2 DIAPH3 DICER1 DICER1-AS1 DIDO1 DIMT1 DIO1
DIO2 DIO2-AS1 DIO3 DIO3OS DIP2A DIP2B DIP2C DIP2C-AS1 DIPK1A DIPK1B DIPK1C DIPK2A DIRAS1 DIRAS2 DIRAS3 DIRC3 DIS3 DIS3L DIS3L-AS1 DIS3L2 DISC1 DISP1 DISP2 DISP3 DIXDC1
DKC1 DKFZP434A062 DKK1 DKK2 DKK3 DKKL1 DLAT DLC1 DLD DLEC1 DLEU1-AS1 DLEU2 DLG1 DLG1-AS1 DLG2 DLG3 DLG3-AS1 DLG4 DLG5 DLGAP1 DLGAP1-AS3 DLGAP1-AS4 DLGAP1-AS6 DLGAP2 DLGAP2-AS1
DLGAP3 DLGAP4 DLGAP4-AS1 DLGAP5 DLK2 DLL1 DLL3 DLL4 DLST DLX1 DLX2 DLX2-DT DLX3 DLX4 DLX5 DLX6 DMAC2 DMAC2L DMAP1 DMBT1L1 DMC1 DMD DMGDH DMKN DMP1
DMP1-AS1 DMPK DMRT1 DMRT2 DMRT3 DMRTA1 DMTF1 DMTF1-AS1 DMTN DMWD DMXL1 DMXL2 DNA2 DNAAF1 DNAAF10 DNAAF11 DNAAF19 DNAAF2 DNAAF3 DNAAF4 DNAAF4-CCPG1 DNAAF5 DNAAF6 DNAAF8 DNAAF9
DNAH1 DNAH10 DNAH11 DNAH12 DNAH14 DNAH17 DNAH2 DNAH3 DNAH5 DNAH6 DNAH7 DNAH9 DNAI1 DNAI3 DNAI4 DNAI7 DNAJA1 DNAJA2 DNAJA2-DT DNAJA3 DNAJA4 DNAJA4-DT DNAJB1 DNAJB11 DNAJB12
DNAJB13 DNAJB14 DNAJB2 DNAJB4 DNAJB5 DNAJB5-DT DNAJB6 DNAJB8 DNAJB9 DNAJC1 DNAJC10 DNAJC11 DNAJC12 DNAJC13 DNAJC14 DNAJC16 DNAJC17 DNAJC18 DNAJC19 DNAJC2 DNAJC21 DNAJC22 DNAJC24 DNAJC25 DNAJC25-GNG10
DNAJC27 DNAJC27-AS1 DNAJC28 DNAJC3 DNAJC3-DT DNAJC30 DNAJC4 DNAJC5 DNAJC5B DNAJC5G DNAJC6 DNAJC7 DNAJC8 DNAJC9 DNAJC9-AS1 DNAL1 DNAL4 DNALI1 DNASE1 DNASE1L1 DNASE1L2 DNASE1L3 DNASE2 DNER DNHD1
DNLZ DNM1 DNM1L DNM1P46 DNM1P47 DNM2 DNM3 DNMBP DNMT1 DNMT3A DNMT3B DNPEP DNPEP-AS1 DNPH1 DNTTIP1 DNTTIP2 DOC2A DOC2B DOCK1 DOCK10 DOCK11 DOCK11P1 DOCK2 DOCK3 DOCK4
DOCK5 DOCK6 DOCK7 DOCK7-DT DOCK8 DOCK8-AS1 DOCK9 DOHH DOK1 DOK3 DOK4 DOK5 DOK6 DOK7 DOLK DOLPP1 DONSON DOP1A DOP1B DORIP1 DOT1L DPAGT1 DPCD DPEP1 DPEP2NB
DPF1 DPF2 DPF3 DPH1 DPH2 DPH3 DPH5 DPH5-DT DPH6 DPH6-DT DPH7 DPM1 DPM2 DPM3 DPP10 DPP3 DPP4 DPP6 DPP7 DPP8 DPP9 DPPA4 DPY19L1 DPY19L2 DPY19L2P1
DPY19L2P2 DPY19L2P3 DPY19L2P4 DPY19L3 DPY19L3-DT DPY19L4 DPY30 DPYD DPYS DPYSL2 DPYSL3 DPYSL4 DPYSL5 DQX1 DR1 DRAM1 DRAM2 DRAP1 DRAXIN DRC1 DRC10 DRC12 DRC3 DRC4 DRC5
DRC7 DRC8 DRC9 DRD1 DRD2 DRD5 DRG1 DRG2 DROSHA DSC2 DSC3 DSCAM DSCAM-AS1 DSCAML1 DSCC1 DSCR4 DSCR8 DSCR9 DSE DSEL DSEL-AS1 DSG1-AS1 DSG2 DSN1 DSP
DSP-AS1 DST DSTN DSTYK DTD1 DTD2 DTL DTNA DTNA-AS1 DTNB DTNBP1 DTWD1 DTWD2 DTX1 DTX2 DTX3 DTX3L DTX4 DTYMK DUBR DUS1L DUS2 DUS3L DUS4L DUSP1
DUSP10 DUSP11 DUSP12 DUSP13B DUSP14 DUSP15 DUSP16 DUSP18 DUSP19 DUSP2 DUSP22 DUSP23 DUSP28 DUSP3 DUSP4 DUSP5 DUSP6 DUSP7 DUSP8 DUSP9 DUT DUT-AS1 DUTP6 DUX4L17 DUX4L18
DUX4L27 DUX4L33 DUX4L45 DUX4L8 DVL1 DVL2 DVL3 DXO DYDC1 DYDC2 DYM DYNC1H1 DYNC1I1 DYNC1I2 DYNC1LI1 DYNC1LI2 DYNC1LI2-DT DYNC2H1 DYNC2I1 DYNC2I2 DYNC2LI1 DYNLL1 DYNLL2 DYNLL2-DT DYNLRB1
DYNLRB2 DYNLT1 DYNLT2 DYNLT2B DYNLT3 DYNLT4 DYNLT5 DYRK1A DYRK1B DYRK2 DYRK3 DYRK3-AS1 DYRK4 DYSF DZANK1 DZIP1 DZIP1L DZIP3 E2F1 E2F2 E2F3 E2F4 E2F5 E2F6 E2F7
E2F8 E4F1 EAF1 EAF2 EAPP EARS2 EBAG9 EBF1 EBF2 EBF3 EBF4 EBI3 EBLN3P EBNA1BP2 EBP EBPL ECD ECE1 ECE2 ECH1 ECHDC1 ECHDC2 ECHDC3 ECHS1 ECI1
ECI2 ECI2-DT ECM1 ECPAS ECSIT ECT2 EDA EDA2R EDAR EDARADD EDC3 EDC4 EDEM1 EDEM2 EDEM3 EDF1 EDIL3 EDIL3-DT EDN1 EDN2 EDN3 EDNRB EDRF1 EDRF1-DT EEA1
EED EEF1A1 EEF1A1P23 EEF1A1P31 EEF1A1P45 EEF1A2 EEF1AKMT1 EEF1AKMT2 EEF1AKMT3 EEF1B2 EEF1D EEF1DP1 EEF1E1 EEF1G EEF1GP3 EEF1GP5 EEF2 EEF2K EEF2KMT EEFSEC EEIG1 EEIG2 EEPD1 EFCAB10 EFCAB11
EFCAB12 EFCAB13 EFCAB14 EFCAB14-AS1 EFCAB5 EFCAB6 EFCAB6-DT EFCAB7 EFCC1 EFEMP1 EFEMP2 EFHB EFHC1 EFHC2 EFHD1 EFHD2 EFL1 EFNA1 EFNA2 EFNA3 EFNA4 EFNA4-EFNA3 EFNA5 EFNB1 EFNB2
EFNB3 EFR3A EFR3B EFS EFTUD2 EGFL7 EGFL8 EGFLAM EGFLAM-AS5 EGFR EGILA EGLN1 EGLN2 EGLN3 EGR1 EGR2 EGR3 EGR4 EHBP1 EHBP1-AS1 EHBP1L1 EHD1 EHD2 EHD3 EHD4
EHF EHHADH EHMT1 EHMT2 EI24 EID1 EID2 EID2B EID3 EIF1 EIF1AD EIF1AX EIF1AXP2 EIF1AY EIF1B EIF2A EIF2AK1 EIF2AK1P1 EIF2AK2 EIF2AK3 EIF2AK3-DT EIF2AK4 EIF2B1 EIF2B2 EIF2B3
EIF2B4 EIF2B5 EIF2D EIF2S1 EIF2S2 EIF2S3 EIF3A EIF3B EIF3D EIF3E EIF3F EIF3G EIF3H EIF3I EIF3J EIF3J-DT EIF3K EIF3L EIF3M EIF4A1 EIF4A1P12 EIF4A2 EIF4A3 EIF4B EIF4E
EIF4E1B EIF4E2 EIF4E3 EIF4EBP1 EIF4EBP2 EIF4EBP3 EIF4ENIF1 EIF4G1 EIF4G2 EIF4G3 EIF4H EIF5 EIF5A EIF5A2 EIF5B EIF6 EIPR1 ELAC1 ELAC2 ELANE ELAPOR1 ELAPOR2 ELAVL1 ELAVL2 ELAVL3
ELAVL4 ELF1 ELF2 ELF3 ELF4 ELF5 ELFN1-AS1 ELFN2 ELK1 ELK1P1 ELK3 ELK4 ELL ELL2 ELL3 ELMO1 ELMO2 ELMO3 ELMOD1 ELMOD2 ELMOD3 ELN ELN-AS1 ELOA ELOA-AS1
ELOB ELOBP4 ELOC ELOCP22 ELOF1 ELOVL1 ELOVL2 ELOVL2-AS1 ELOVL3 ELOVL4 ELOVL5 ELOVL6 ELOVL7 ELP1 ELP2 ELP3 ELP4 ELP5 ELP6 EMB EMBP1 EMC1 EMC1-AS1 EMC10 EMC2
EMC3 EMC4 EMC6 EMC7 EMC8 EMC9 EMD EME1 EME2 EMG1 EMG1-1 EMID1 EMILIN1 EMILIN2 EMILIN3 EML1 EML2 EML2-AS1 EML3 EML4 EML4-AS1 EML5 EML6 EMP1 EMP2
EMP3 EMSY EMSY-DT EMX1 EMX2 EMX2OS EN1 EN2 EN2-DT ENAH ENAM ENC1 ENDOD1 ENDOG ENDOV ENG ENGASE ENHO ENKD1 ENKUR ENO1 ENO1-AS1 ENO2 ENO3 ENO4
ENOPH1 ENOSF1 ENOX1 ENOX2 ENPP1 ENPP3 ENPP4 ENPP5 ENSA ENSG00000004866 ENSG00000063587 ENSG00000064489 ENSG00000100101 ENSG00000105694 ENSG00000105793 ENSG00000105889 ENSG00000111671 ENSG00000111780 ENSG00000111850 ENSG00000112541 ENSG00000115239 ENSG00000116652 ENSG00000116957 ENSG00000118976 ENSG00000119812
ENSG00000120341 ENSG00000120709 ENSG00000122043 ENSG00000123009 ENSG00000124224 ENSG00000124593 ENSG00000125695 ENSG00000128438 ENSG00000130703 ENSG00000132204 ENSG00000133961 ENSG00000137843 ENSG00000139323 ENSG00000140650 ENSG00000141858 ENSG00000141979 ENSG00000142539 ENSG00000144455 ENSG00000144785 ENSG00000145075 ENSG00000145391 ENSG00000145979 ENSG00000146521 ENSG00000148362 ENSG00000149557
ENSG00000150526 ENSG00000151067 ENSG00000151327 ENSG00000151611 ENSG00000152926 ENSG00000154874 ENSG00000156273 ENSG00000158169 ENSG00000158482 ENSG00000158747 ENSG00000159216 ENSG00000159239 ENSG00000159247 ENSG00000159712 ENSG00000162840 ENSG00000163156 ENSG00000163602 ENSG00000164053 ENSG00000165121 ENSG00000166272 ENSG00000166848 ENSG00000166984 ENSG00000167459 ENSG00000167774 ENSG00000167807
ENSG00000168746 ENSG00000168852 ENSG00000169084 ENSG00000169093 ENSG00000169253 ENSG00000170919 ENSG00000171483 ENSG00000171570 ENSG00000171714 ENSG00000172014 ENSG00000172974 ENSG00000173366 ENSG00000174495 ENSG00000174840 ENSG00000175170 ENSG00000176124 ENSG00000176222 ENSG00000176243 ENSG00000176659 ENSG00000176700 ENSG00000176857 ENSG00000176912 ENSG00000176933 ENSG00000176998 ENSG00000177173
ENSG00000177337 ENSG00000177418 ENSG00000177738 ENSG00000177822 ENSG00000178636 ENSG00000178734 ENSG00000178836 ENSG00000178882 ENSG00000179082 ENSG00000179101 ENSG00000179277 ENSG00000179342 ENSG00000179362 ENSG00000179420 ENSG00000180071 ENSG00000180385 ENSG00000180867 ENSG00000181101 ENSG00000181135 ENSG00000181222 ENSG00000181741 ENSG00000182057 ENSG00000182109 ENSG00000182257 ENSG00000182347
ENSG00000182621 ENSG00000182625 ENSG00000182814 ENSG00000182912 ENSG00000183122 ENSG00000183148 ENSG00000183308 ENSG00000183514 ENSG00000183586 ENSG00000183674 ENSG00000184012 ENSG00000184220 ENSG00000184414 ENSG00000185168 ENSG00000185607 ENSG00000185638 ENSG00000185960 ENSG00000186152 ENSG00000186184 ENSG00000186301 ENSG00000186369 ENSG00000186448 ENSG00000186493 ENSG00000186854 ENSG00000187172
ENSG00000187695 ENSG00000188002 ENSG00000188086 ENSG00000188185 ENSG00000188223 ENSG00000188280 ENSG00000188365 ENSG00000188459 ENSG00000188850 ENSG00000189089 ENSG00000196096 ENSG00000196205 ENSG00000196295 ENSG00000196301 ENSG00000196605 ENSG00000196741 ENSG00000196826 ENSG00000196951 ENSG00000197099 ENSG00000197182 ENSG00000197536 ENSG00000197582 ENSG00000197912 ENSG00000197943 ENSG00000198106
